formation of structure involved in a symbiotic process
Mus musculus, Gene Ontology annotations

The progression of an organism from an initial condition to a later condition, occurring when the organism is in a symbiotic interaction.

Identifier: GO:0044111
Parent terms: is a biological process involved in interspecies interaction between organisms
Aspect: biological process
Evidence codes: IEA electronic annotation; ISO sequence orthology

Genes annotated directly (1):
- Nedd4 (neural precursor cell expressed, developmentally down-regulated 4): involved in, IEA; ISO
